Set: Exanthema
Species: Homo sapiens
Database: Enrichr library DisGeNET
Set type: genes associated with a disease
Resource: https://www.disgenet.org

Genes (223):
ABCC6, ADAM11, AKT1, APOA1, AREG, ARG1, B2M, BCAS1, BLNK, BRAF, BRCA2, BRD2, BTD, BTK, C1QA, CCL17, CCL22, CCL27, CCN1, CCNA2, CCR4, CD1A, CD28, CD34, CD68,
CD79A, CD79B, CDH15, CDKN2A, CLEC7A, COL4A3, COL4A4, COX4I2, CREBBP, CRYZ, CSF1R, CTLA4, CXCL8, CYP27B1, CYP2E1, DARS2, DLD, DLG2, DMD, DMP1, DNASE1L3, EGF, EGFR, ENO1, ENOSF1,
ENPP1, ERCC2, ERCC3, ERCC4, ERCC5, EREG, ERVK-11, ERVK-19, ERVK-20, ERVW-1, FAM20A, FBXW7, FGA, FGF3, FGF7, FGFR3, FHIT, GJA1, GJA3, GJB3, GJB4, GLUL, GNAS, GPT, GSTT1,
HBA2, HLA-A, HLA-B, HLA-DPB1, HLA-DRB1, HLCS, HMGA2, HMGB1, HPGDS, HSPA8, HSPB1, HSPG2, IDSP1, IFNA1, IFNA13, IFNG, IGHM, IGHV5-78, IGLL1, IKBKG, IL10, IL17F, IL17RA, IL17RC, IL1B,
IL1RN, IL2RG, IL33, IL4, IL5, IL6, IL9, INTS2, KDR, KDSR, KEAP1, KLF12, KLF5, KLK3, KRAS, KRT5, LACC1, LBR, LGALS7, LGALS7B, LMBRD1, LRP1B, LRP2, LRRC8A, LYZ,
MAP2K2, MCF2L, MECP2, METTL9, MIF, MIR126, MIR146A, MIR16-1, MIR31, MLH1, MME, MMP2, MMP9, MPO, MSMB, MST1, MT-CO2, MTRR, MVK, NAT2, NES, NF1, NLRC4, NLRP12, NLRP3,
NOD2, NQO1, NRAS, NUCLEOLIN, P3H2, PAEP, PDAP1, PDGFRA, PIK3CA, PIK3CB, PIK3CD, PIK3CG, PIK3R1, PMAIP1, POTEF, PPP3CA, PRH2, PRTN3, PSMB8, PTEN, PTGS2, PTH1R, PTHLH, PTPN11, PTPN22,
RASSF1, RDH5, RECQL4, REG3A, RHOH, RNU12, RP9, RUNX1, RUNX1T1, RUNX2, SATB2, SEMA3D, SERPING1, SI, SLC22A1, SLC25A20, SLC26A4, SLC6A19, SMARCAD1, SMN2, SOD1, SOX10, SRSF2, STAT1, STAT3,
TARP, TCF3, TEK, TGFB1, TMPRSS13, TNF, TNFRSF11B, TNFRSF1A, TNFRSF1B, TNFRSF8, TP53, TRAF3IP2, TRBV20OR9-2, TRG, TRGC1, TSC2, TSLP, TTN, TXNL1, VEGFA, VIM, VTN, XRCC1
